resistance to chemicals: decreased (4-nitroquinoline N-oxide | curcumin)
Saccharomyces cerevisiae S288C, Saccharomyces Genome Database phenotype annotations

Parent terms: is a resistance to chemicals: decreased

Genes whose perturbation gives this phenotype (5):
- GCN5 (histone acetyltransferase GCN5): null, classical genetics, The combination of 4-NQO and curcumin has a synergistic effect compared to either chemical alone PMID:26218133
- HDA1 (histone deacetylase HDA1): null, classical genetics, The combination of 4-NQO and curcumin has a synergistic effect compared to either chemical alone PMID:26218133
- RPD3 (histone deacetylase RPD3): null, classical genetics, The combination of 4-NQO and curcumin has a synergistic effect compared to either chemical alone PMID:26218133
- RTT109 (H3 histone acetyltransferase RTT109): null, classical genetics, The combination of 4-NQO and curcumin has a synergistic effect compared to either chemical alone PMID:26218133
- SIR2 (NAD-dependent histone deacetylase SIR2): null, classical genetics, The combination of 4-NQO and curcumin has a synergistic effect compared to either chemical alone PMID:26218133
